Organism: Homo sapiens
Source: ChEA3, Enrichr query co-occurrence library
Content: the 300 genes that most often appear with the factor in gene lists submitted for enrichment analysis

Co-occurring genes (299):
NCOA3, EGR1, STAG2, CREB1, ERBIN, MBNL1, ZNF148, PDPK1, NIPBL, NFAT5, TCF7L2, DDX3X, AFF4, SP3, TRAF3, CTDSP2, USP9X, BCLAF1, KLF6, ZNF292, BHLHE40, LPP, LCOR, NR3C1, HIPK3,
EFNA2, KDM6A, ATRX, BBX, MED13, CFLAR, RUNX1, TAOK1, JUN, TNPO1, TCF12, BPTF, HOOK3, RPS6KA3, PUM2, KMT2C, SMG1, MGAM, NFIB, XIAP, ARID5B, RREB1, ARHGAP5, MYC, ARID2,
MATR3, FMR1, TBL1XR1, CHD6, SRCAP, HIF1A, FOXP1, SETD2, NF1, ZFHX3, SP1, TGFBR1, ARID4B, JMJD1C, EP300, ZEB1, FOS, SLC38A2, RBM39, PHIP, THOC2, ZEB2, ROCK2, ZMYM2, ANKRD12,
OGT, DICER1, CREBBP, DDR2, CHD9, HOOK2, BMPR2, SKIL, PHF3, PIK3R1, HHAT, ATXN1, ELK4, CHD2, BRWD1, TET2, WNK1, COLEC11, ETS1, XPO1, MEF2A, UTRN, TNRC6B, RICTOR, CHD1,
CEP350, HNRNPU, SGK1, NSD1, CCND1, BRIP1, FOSL2, SPAG9, REL, FEM1C, FNDC3B, KMT2A, GDNF, ZZZ3, EEA1, YY1, SMAD2, KMT2E, SMARCA5, FOXO3, NUFIP2, INSL6, KIF5B, QSER1, XRN1,
REV3L, GNPDA1, DDX17, ROCK1, FNIP1, STRN3, PBRM1, KLHL24, PMEPA1, MBNL2, SCAF11, USP34, CTCF, PTP4A1, TEAD1, SMAD4, MELTF, ARID1A, TBL1X, BIRC6, SERPINB8, MED13L, ARHGAP12, PTEN, MIER1,
SYNCRIP, MDM2, KDM5A, NFE2L2, HUWE1, EPC1, LRIG1, BAZ2B, PPP1CB, SENP6, PRRC2C, NFKB1, PHC3, PRP4K, BCL6, STAT3, PCMTD1, MAP3K1, TOP2B, FAM13B, KLF4, PDS5A, KAT6A, LARP4, DYRK1A,
CUX1, DST, RB1CC1, ASH1L, MTF2, RLIM, NRIP1, TXNIP, POLR1G, ATP11C, NR1D2, ZBTB20, PTBP3, SIRT1, CPEB4, EIF5, TSC22D2, KLF3, PIGU, ATAD2B, GLS2, RAP2C, DPYSL2, FOXN2, MKLN1,
ZMYND8, ELF2, NLRP6, NCOR1, GPBP1, CLOCK, UBE3A, CBX5, CD44, RBPJ, TIA1, MYCBP2, PXDN, ATP13A3, MAP3K2, FNDC3A, TXLNG, TRPM7, PKN2, DDX6, ZBTB33, RASA1, SLC4A7, MIB1, ZBTB10,
EZH2, TGIF1, PICALM, SMCHD1, NR2C2, MDM4, NR2F2, BAZ1A, CREBRF, SRSF11, FRYL, DMTF1, TSC22D3, FCHO2, TRIP12, PRNP, OTUD4, ARRDC3, NCOA2, AKT3, HIPK2, DUSP12, ZBTB44, GSK3B, MORC3,
LNPEP, STAT1, OGA, TAB3, HNRNPH1, EPC2, MCM2, ACSL4, DDX5, KMT5B, EPRS1, RC3H2, FUBP1, CHD7, CDK6, AP1S2, ATP2B1, SLC38A1, NUCKS1, CAPRIN1, MAN1A2, TRIM33, REST, USP47, BCOR,
ARID4A, SON, APC, PCF11, ARID1B, IGF1R, RSF1, PIK3C2A, LAMP2, TRPS1, SBNO1, RORA, NFIA, GABPA, SLTM, TMPO, CELSR1, PRKCSH, CSDE1, MBD1, LUC7L3, KTN1, CCNT2, FBXW7

Transcription factor: ZFX (zinc finger protein X-linked)
